Organism: Mus musculus
Source: Alliance of Genome Resources curated wild-type expression
Aspect: anatomical structure

Genes expressed here (5):
- Sall1 (spalt like transcription factor 1): (TS23, RNA in situ) PMID:21267068
- Cdh2 (cadherin 2): (TS23, RNA in situ) PMID:21267068
- Irs2 (insulin receptor substrate 2): (TS23, RNA in situ) PMID:21267068
- Pde8b (phosphodiesterase 8B): (TS23, RNA in situ) PMID:21267068
- Bmp5 (bone morphogenetic protein 5): (TS23, RNA in situ) PMID:21267068

Structure: hindlimb digit 2 skin
Identifier: EMAPA:18113
Parent terms: part of hindlimb digit 2; part of hindlimb digit skin
Child terms with annotated genes: hindlimb digit 2 dermis (1)
